Organism: Homo sapiens
Source: Enrichr library BioPlex 2017
Set type: proteins that physically interact with the named protein or belong to its complex
Resource: http://bioplex.hms.harvard.edu/

Genes (18):
- AURKAIP1 (aurora kinase A interacting protein 1)
- CCDC59 (coiled-coil domain containing 59)
- E4F1 (E4F transcription factor 1)
- MRPS11 (mitochondrial ribosomal protein S11)
- MRPS27 (mitochondrial ribosomal protein S27)
- MRPS31 (mitochondrial ribosomal protein S31)
- MRPS34 (mitochondrial ribosomal protein S34)
- MRPS5 (mitochondrial ribosomal protein S5)
- NOL12 (nucleolar protein 12)
- NOP53 (NOP53 ribosome biogenesis factor)
- PDGFB (platelet derived growth factor subunit B)
- RPL18 (ribosomal protein L18)
- RPL6 (ribosomal protein L6)
- SNRNP70 (small nuclear ribonucleoprotein U1 subunit 70)
- TRA2A (transformer 2 alpha homolog)
- TRMT10B (tRNA methyltransferase 10B)
- ZBTB48 (zinc finger and BTB domain containing 48)
- ZNF707 (zinc finger protein 707)

Gene set: MRPS18C
